# amide transport

Organism: Homo sapiens
Source: Harmonizome dataset GO Biological Process Annotations 2025
Set type: biological process
Association: gene-biological process associations from curated gene annotations
Measurement: association by literature curation

The directed movement of an amide, any compound containing one, two, or three acyl groups attached to a nitrogen atom, into, out of or within a cell, or between cells, by means of some agent such as a transporter or pore. (Gene Ontology, GO_0042886)

Genes (28):
ABCA13 AQP8 UPK3A SLC46A1 CLN3 SLC19A1 VAPA CERT1 SLC27A1 SLC14A1 ABCG2 GLTPD2 FOLR3 FOLR2 ABCB9 DISP1 PDPN GLTP PLEKHA8 ABCA12 OSBP SLC38A5 SLC5A6 PLTP CPTP
SLC14A2 SEC14L2 AQP11

Link: http://amigo.geneontology.org/amigo/term/GO:0042886
